Caffey disease
Homo sapiens, Orphanet rare diseases and associated genes

Caffey disease is an osteosclerotic dysplasia characterized by acute inflammation with massive subperiosteal new bone formation usually involving the diaphyses of the long bones, as well as the ribs, mandible, scapulae, and clavicles. The disease is associated with fever, irritability pain and soft tissue swelling, with onset around the age of 2 months and resolving spontaneously by the age of 2 years. However, prenatal disease onset has also been described.

Identifier: ORPHA:1310
Parent terms: is a Neonatal osteosclerotic dysplasia

Associated genes (1):
- COL1A1 (collagen type I alpha 1 chain): disease-causing germline mutation(s), PMID:22855962
